# GO0031668 cellular response to extracellular stimulus

Organism: Rattus norvegicus
Source: miEAA, miRWalk GO mature

microRNAs (1):
- rno-miR-208a-3p
